Organism: Caenorhabditis elegans
Source: Alliance of Genome Resources disease annotations
Evidence codes: IEA electronic annotation

Associated genes (1):
- lig-4: implicated via orthology, IEA based on LIG4 (Hsa), Lig4 (Mmu)

Disease: DNA ligase IV deficiency
A combined T cell and B cell immunodeficiency that has material basis in a mutation in the LIG4 gene, a DNA ligase, encoding a protein essential for V(D)J recombination and DNA double-strand break (DSB) repair through nonhomologous end joining (NHEJ). Patients present with immunodeficiency and developmental and growth delay.
Identifier: DOID:0060021
Synonyms: DNA Ligase IV Syndrome; LIG4-related disorder; LIG4-related disorders; LIG4 Syndrome
Parent terms: is a autosomal recessive disease; is a combined T cell and B cell immunodeficiency; is a Growth Disorders; is a Craniofacial Abnormalities
